Organism: Mus musculus
Source: ChIP-Atlas target genes
Method: ChIP-seq peaks within 1 kb of the transcription start site, averaged over public experiments; at most 1,000 genes are listed

Genes ranked by mean peak score (1000):
Sspn Asmt Sdhaf2 Cpsf7 Hjurp A730008H23Rik H3c6 Calm1 Bltp2 Pgap6 Marchf3 Klrg2 Tob1 Srsf7 Misp3 Arid5a H3f3b Ski Klhl36 Pgk1 Kmt2a Gm13285 Ddhd2 Llgl1 Sfi1
Tmem243 Gm13290 Gm13289 Mkrn1 Nav2 H3c7 Dnm1 Mmp17 Sema7a Unc5b Myl4 Cdc27 Dynlt2a2 Dynlt2a3 Tnrc6c Kbtbd8 Kcnc1 Dnaja1 Dusp5 Tcte3 H1f4 Tfrc Kctd12 Dock3 H2ax
Fam43a Fndc10 Fam53a Insig1 Yae1d1 Dusp1 Nrarp Hlcs Man1c1 Ccdc88a Oasl1 Zfand5 Notch2 Tax1bp1 Dnmt3b Tpbgl Errfi1 Igsf11 Dtx4 Kat6b Slc25a30 Plekhg1 Fasn Fus Ermardl1
Natd1 Cdk14 Sh3bp5 Asph Extl3 B4galt4 Smarcc2 Rhob Ascl2 Caskin1 H3c2 Nabp1 Irf1 Rsrp1 Pmaip1 Sema3f Gclc Selenot Dipk2a H1f2 Sfmbt1 Ppm1l Ermardl2 Dusp2 Slc66a1
Akr7a5 Rimbp3 Depdc7 Degs1 Il6ra Trnau1ap Relt H2-K1 Dynll2 H4c11 Pfkfb3 Iffo2 Trim65 Nxn Cuedc1 Ppp2r5b Chmp6 Actg1 H2bc18 Perp Vegfa H2bc6 Skp1 Specc1 Pdxp
Dapk2 Nrbp2 Abtb2 Notch1 Eci1 Vav3 Ccdc38 Amdhd1 Ulk2 Sptan1 H3c15 H3c14 Jak1 Zfyve9 Frmd6 Aplp2 Klhl21 Neto2 Fgfbp3 Gadd45a Ndrg3 Nudt17 Cers2 Anxa9 Aggf1
Map3k3 Adamts17 Nckipsd Snx9 H3c13 Ccsap Icosl Gfod1 Nop14 Grk4 Nfix Impdh2 Zbtb38 Crtap Adcy9 Pdf Morc2a Gorasp2 Gm13288 Lrp11 Klhl42 Rasip1 Gmcl1 Pkd1 Xkr7
Faah Pik3c2b Glipr2 Cnksr3 Abr Ostm1 Wnt9b Prpsap2 Ptpru Ap1b1 Ephb1 Ppp2r5a Simc1 Ccny Prdx1 Nefh Map3k5 H4c3 Ss18 Gpx1 B3glct Tbc1d12 Camsap2 Rapgefl1 Gpr135
Ermard Pag1 Ttc14 Ublcp1 Sema6b Peli1 H3c3 Spry1 Slc45a3 Fam53b Ahctf1 Colgalt1 Rasgef1c Ubash3b Tmem181a Enpp4 Prodh Asap2 Endod1 Lipt2 Sack1d Abhd17c Ssh2 Rbm17 Scand1
Cnbd2 Timp2 Plxnd1 Prelid3a Radil Taf4b Polg2 Magi1 Wdr41 Gm13275 Klf2 Prkar2b C1ql1 Foxp4 Nsmce4a Rnf130 Shb Crlf3 Atosa Rnf125 H2bc9 Gne Tesmin Tarbp1 Syne2
Plk3 Bach1 Ermp1 Dnaaf2 Prpsap1 Igdcc3 Ssr1 Flt3 Rnf187 Zfp12 Pcbd2 Abhd3 Gk5 Ostf1 Nmrk1 Plcb1 Frat1 Gars1 Rpl36al Mgat2 D16Ertd472e Urgcp Cd81 Znhit2 Trim62
Pcyt1a Gm13287 H2bc4 H2ac6 Pofut4 Nupr2 Vezt Slc22a15 Fgd6 Cyp2u1 Hhex Fam53c Ikzf1 Ube2o Ppp1r16b Ralgds Fyn Fam241b B4galnt1 Kti12 Cfap410 Cad Dock8 Stac2 Tsen15
Socs5 Fgd4 Ppm1e Chd1l Fa2h Arih2 Mtcl2 Ywhah Endog Socs1 Zc3h4 Med7 Zfp277 Dock4 Csrnp2 Tram1 Pacs1 Acvr2b Pdlim5 Cebpa Map3k6 Fam20b Slc24a3 Habp4 Dnajc1
Hexb Cnih2 Sft2d3 Rcn2 Fkbp5 Xylb Eml5 Ptpn9 Hnrnpab Efhd2 Cfap97 Wdr47 Enho Stk38l Xpot Piezo1 Ppp1r2 Cenpv Ube2h Vash1 Trim7 Bag3 Sac3d1 Hps3 Mapk8
Pierce2 Ccpg1 Ndel1 Coro6 Trp53i11 Map4k5 Atl1 Tut7 Id1 Sertad2 H4c1 Unc5a Dis3l Purb Magi3 Pik3r2 Slc25a33 Zfp523 Rgl1 Spty2d1 Slc22a23 Ube2j1 Lrrc8c Cpsf1 Tpd52
1110038F14Rik Camk1d Gpbp1 Notum Tiparp Spsb1 Efnb2 Rps20 Lrrc8b Ube2d1 Slc16a1 Galnt3 Marcksl1 Dop1b Klf3 Arsb Il17ra Dusp4 Epm2a H3c11 Rgcc Endov Rgs10 Utp14b Acsl3
Aven Nacc2 Cc2d1b Dhrs13 1700066M21Rik Ets1 Sgpp1 Myo5a Srsf2 Mfsd11 Dcaf10 Tor4a Tlcd3a Gtf2b Pif1 Osbpl3 Dennd5b Vps37d Rnf103 Ca2 Camk2d Btbd8 Vps36 Usp2 Rmi2
Cox5a Tprn Prickle1 Rcor2 Klf5 Sned1 Twsg1 Oser1 Zfp36l2 Prdm2 Grb2 Slc25a36 Ggact Exosc6 Uri1 Slc12a4 Btbd6 Adgra2 Fam78a Them6 Tnfrsf21 E2f7 Cmtm4 Cdkn2a B3gnt9
Tmem120b Arhgap31 Mex3d Rab23 Vsig10 Zbtb16 Klhl9 Slc4a7 Ptprj Lama5 Cdk5r1 Tank Cited2 Smarce1 Nrbp1 Cers6 Chn2 Kdm2b Ddi2 Rnaset2b Susd1 Sesn1 Abca2 H3c1 Zbtb46
Slc25a15 Igfbp4 Dennd6a Ccdc142 Fbxl14 Zc3hav1l Efcc1 Prex1 Rfk Fdx1 B4galnt4 Stxbp6 Trp53rka Med13l Whamm Tigd5 Eef1d Wac Tbc1d8 C2cd4a Hacd3 Xtbd1 Malt1 Pawr Coq8a
Arhgap26 Slc30a1 Cdkn2c Acsl1 Nr4a2 H3c8 Tprkb Nat8f1 Rrn3 Galnt2 Vps4a Hbegf Hint1 Ets2 Npr1 Cgas Atg16l1 Rnf144a P2ry2 Uimc1 Slc25a10 Haus1 Zmym5 Pms1 Ormdl1
Nrg2 Adora2b Atp1b2 Anapc11 Alyref Cltb Plxnc1 Fech Slc30a5 Pom121 Galnt10 Chrnb2 Srsf11 Tmem131l Sod2 Dstyk Slain1 Odc1 Lrrc1 Kif1b Phlda1 Ier5l Prmt7 Hip1r Romo1
Nfs1 Pcnx1 Etv5 Eif2b3 Sowahc Septin10 Spire2 Glce Slc27a4 Smad3 H3c4 Skida1 Map6 Slc41a2 Prkab1 Gpam Atp5f1a Itpripl2 Galnt7 Pura Hmgxb4 Gpr157 Vgll4 Nt5m Gsto1
Zfp623 Pcgf5 Mpnd Scaf8 Eeig2 Dnajb1 Hipk3 Ccnyl1 Fam98c Epop Fhdc1 Tmem185b P3h1 AU022252 Rab6a Tgfbr3 Prr5 Hmga2 Rnf157 Glul Rgs9bp Per2 Rhot1 Ndufs1 Eef1b2
Kcng2 Psmd3 Rev1 Mpzl1 Als2 Wnt9a Haus4 Dennd4c Pi4k2b Spry4 Nudt16 Zcchc2 Sesn2 Adss Rhobtb1 Nudt8 Fzd9 Ankrd40 2810459M11Rik Mlycd Avl9 Klhdc2 Mtres1 Phax Aldh7a1
Wasf1 Itpka Klf7 Asns Tmem179b Disc1 A930033H14Rik Wdr1 Ctnnb1 Sod1 Foxo1 Trim36 Pstpip2 Fem1b Ppp3cc C2cd2 Srpk2 Rassf5 Exoc6b Xxylt1 Rsad1 Ppif Nptn Mylip Klf1
Esyt2 Zfp704 Tmem70 Pdcd7 Rps27l Ptbp3 Tdrd7 Rnaset2a Mapkbp1 Dpysl2 Anxa6 Atl2 Cmtm8 Fbxo7 Mfsd6 Cebpd Mtf2 Donson Atp10a Zfp398 Gjd3 Cep78 Atad3a Zmym6 Dnajc3
Parp12 Pde8a Herc2 Flvcr1 Fmnl1 Ahr Pcgf1 Fxn Pex7 Mllt11 Cdc42se1 Mia2 Srd5a3 Rnf38 Opn3 Spdye4b Rbak Oxsm Ngly1 Mast2 Lrrc73 Crtc3 Klc3 Edem1 Map3k2
Ube2g1 Foxo6 Cebpb Atp11b Prpf19 Gng12 Naaa Dmxl1 Ripor2 Rhobtb2 Enc1 Ksr2 Rnf19a E2f5 Krit1 Hmces Ankib1 Pak1 Gse1 Neurog2 Tmem158 Parp1 Cmpk2 Atxn7l1 Tmem229b
Epb41 Rest Atg16l2 Iqgap2 Rin3 Gab1 Pdik1l Pank1 Chmp5 Bag1 Ropn1l Synm Snai1 Lats2 Vamp3 Adarb1 Onecut3 Vcl Hdlbp Slc16a10 Dpf3 Ints8 Rdh10 Coa8 Bag5
Sephs2 Foxj3 Dlgap4 Otulinl Atf3 Spns2 Snx3 Neurl1b 1810055G02Rik Frat2 Abca5 Tcf12 Sgk3 Xylt1 Ddx5 Cep95 Zfhx3 Jag2 Micu3 Dvl1 Btg1 Samd10 Rufy3 Tbc1d9 Slc44a1
Vav2 Cpne2 Caap1 Slc37a3 Clcf1 Cbx2 Sapcd2 Washc4 Rnf149 Lrrc42 Ift25 Tbc1d1 Slc25a3 Capn7 Fam3c Camkk1 Ubc Clstn1 Actn1 Ccnj Atp2a2 Vdac1 Peli2 Arglu1 Sos2
Dlst Rtn4r Fkbp4 Ndnf Oat Xylt2 Marchf8 Irf5 Uck2 Fam227b Dtwd1 Nck1 Mgat5b Pank2 Ube2z Stx11 Zc3h15 Aldh5a1 Ubxn2a Zfp777 Crebbp Zfp518a Zfp786 Rbms1 Scarb2
Gadd45g N4bp1 H2bc12 H2ac12 Parp8 Psen1 Ppp1r9b Tmem62 Ddx59 Susd6 Rab6b Dag1 Zswim6 Rybp Tle1 Hectd1 Chka Irs2 Klhl23 Amotl2 Camsap3 Scrt2 Frg2f1 Tmem25 Mafa
Homer1 Fbxl4 Ola1 Pdlim7 Klhl12 Dynll1 Pard6b H4f16 Cdc42se2 Gm13279 Gm13278 Arih1 Hnrnpf Ankrd44 Tcf7 Tbc1d9b Slc7a8 Rora Prkar2a Pkp4 Ap1ar Phlpp2 Itga6 Brca2 Tbc1d20
Gls2 Miso1 Itgb5 Seh1l Iah1 Ltk Ifnz Zbtb10 Txndc16 Gpr137c Mtfr1l Map3k9 Cystm1 Micall1 Cry1 Dnajc6 Sltm Phc2 Mthfd2l Mknk2 Ep400 Ptger3 Ypel1 Creb1 Mbnl1
D3Ertd751e Stk25 Bbln Rps8 Hmox2 Bcr Osbpl1a Itprid2 Selenoo Zcrb1 Pphln1 Get1 Ica1 Cryl1 2310022B05Rik Hyi Ell2 Tmem135 Ccdc148 Zdhhc6 Vti1a Pdia3 Egln3 Catsper2 Snn
Rasl11b Cdan1 Sgf29 Ranbp2 Pip4k2a Nomo1 Ccdc85c H3c10 Rnf24 Samd1 Pdk1 Zbed4 Pik3cb Macir Zfp469 Reep3 Six5 Rftn1 Ppp1r14a Naf1 Ldb1 Trim67 Man1a Man2a1 Sh3rf1
Rpl10a Nptxr Nherf1 Shisa8 Etnk1 Egln1 Pde3b G3bp2 Atp7b Alg11 Actb Mthfd2 Sipa1l1 Tcea1 Arrdc2 Sgms2 Ajuba Secisbp2l Nedd4l Snx5 Mgme1 Ern1 Sorbs1 Ctdp1 Ift81
Tnk2 Zfp397 Smagp Rp9 Txndc5 Tmem198 Chpf Satb1 Adam10 Vopp1 Wfs1 Caprin2 Net1 Mxi1 Zdhhc2 Mturn Spr Agfg1 Smpd3 Abcc1 Ulk1 Eid1 Prep Napepld Mpv17l

Factor: Kdm2b (lysine (K)-specific demethylase 2B)
